microRNA set: NCAPH
Species: Homo sapiens
Database: miEAA, miRTarBase mature

microRNAs (30):
- hsa-miR-192-5p
- hsa-miR-193b-3p
- hsa-miR-215-5p
- hsa-miR-3126-5p
- hsa-miR-3157-5p
- hsa-miR-3911
- hsa-miR-4266
- hsa-miR-4323
- hsa-miR-4434
- hsa-miR-4510
- hsa-miR-4516
- hsa-miR-451b
- hsa-miR-4690-3p
- hsa-miR-4696
- hsa-miR-4797-5p
- hsa-miR-484
- hsa-miR-5584-5p
- hsa-miR-5685
- hsa-miR-5703
- hsa-miR-574-5p
- hsa-miR-6127
- hsa-miR-6129
- hsa-miR-6130
- hsa-miR-6133
- hsa-miR-6834-5p
- hsa-miR-6875-5p
- hsa-miR-6888-5p
- hsa-miR-759
- hsa-miR-7847-3p
- hsa-miR-92a-3p
